# N-glycan processing

Organism: Xenopus laevis
Source: Gene Ontology annotations
Aspect: biological process
Evidence codes: IEA electronic annotation; ISS sequence or structural similarity

The conversion of N-linked glycan (N = nitrogen) structures from the initially transferred oligosaccharide to a mature form, by the actions of glycosidases and glycosyltransferases. The early processing steps are conserved and play roles in glycoprotein folding and trafficking.

Genes annotated directly (1):
- mgat4a.L (alpha-1,3-mannosyl-glycoprotein 4-beta-N-acetylglucosaminyltransferase A L homeolog): acts upstream of or within, ISS

Genes annotated directly: acts upstream of or within, IEA (6):
ganab.L, ganab.S, man1c1.S, pofut3.L, pofut4.L, pofut4.S

Identifier: GO:0006491
Synonyms: N-linked glycoprotein maturation
Parent terms: is a glycoprotein biosynthetic process; part of protein N-linked glycosylation
